Naive B Cell, Kappa Light Chain CL0000788
Homo sapiens, Enrichr library Azimuth Cell Types 2021

Set type: marker genes of a cell type
Resource: https://azimuth.hubmapconsortium.org/

Genes (9):
CD37, CD79A, IGHD, IGHG3, IGHM, IGKC, IL4R, MS4A1, TCL1A
